# cellular response to interferon-alpha

Organism: Homo sapiens
Source: Gene Ontology annotations
Aspect: biological process
Evidence codes: IDA direct assay; IEP expression pattern; IMP mutant phenotype; ISS sequence or structural similarity

Any process that results in a change in state or activity of a cell (in terms of movement, secretion, enzyme production, gene expression, etc.) as a result of an interferon-alpha stimulus. Interferon-alpha is a type I interferon.

Genes annotated directly (10):
- GATA3 (GATA binding protein 3): involved in, IEP PMID:20554961
- OAS1 (2'-5'-oligoadenylate synthetase 1): involved in, IDA PMID:3753689
- GAS6 (growth arrest specific 6): involved in, IDA PMID:19657094
- PDE12 (phosphodiesterase 12): involved in, IMP PMID:15231837
- AXL (AXL receptor tyrosine kinase): involved in, IDA (occurs in dendritic cell) PMID:19657094
- TPR (translocated promoter region, nuclear basket protein): involved in, ISS
- IFNAR1 (interferon alpha and beta receptor subunit 1): involved in, ISS
- FCAR (Fc alpha receptor): involved in, IDA PMID:25339672
- PYHIN1 (pyrin and HIN domain family member 1): involved in, IMP PMID:16479015
- RO60 (Ro60, Y RNA binding protein): involved in, IDA PMID:26382853

Identifier: GO:0035457
Synonyms: cellular response to leukocyte interferon; cellular response to lymphoblast interferon; cellular response to lymphoblastoid interferon
Parent terms: is a response to interferon-alpha; is a cellular response to cytokine stimulus
